Organism: Gallus gallus
Source: Gene Ontology annotations
Aspect: biological process
Evidence codes: IBA biological aspect of ancestor; IEA electronic annotation

Genes annotated directly (3):
- FPGT (fucose-1-phosphate guanylyltransferase): involved in, IBA; IEA
- SLC35C1 (solute carrier family 35 member C1): involved in, IEA
- FUK (fucokinase): involved in, IBA; IEA

GO term: GDP-L-fucose salvage
The formation of GDP-L-fucose from L-fucose, without de novo synthesis. L-fucose is phosphorylated by fucokinase and then converted by fucose-1-phosphate guanylyltransferase (EC:2.7.7.30).
Identifier: GO:0042352
Synonyms: GDP-L-fucose biosynthesis, salvage pathway; GDP-L-fucose biosynthetic process, salvage pathway
Parent terms: is a GDP-L-fucose biosynthetic process; is a metabolic compound salvage
